ZSCAN29 human tf ARCHS4 coexpression
Homo sapiens, Enrichr library ARCHS4 TFs Coexp

Set type: genes whose expression correlates most with the named gene across public RNA-seq samples
Resource: http://amp.pharm.mssm.edu/archs4

Genes (299):
ZNF286B, MRPL42, RPS26P43, AC098614.1, FIMP1, RP11-201O14.1, BCLAF3, VENTXP4, C11orf71, GTF2IP7, AUTS2, AC067940.1, OGT, SNRPGP10, RP11-927P21.8, TAS2R12P, KY, RAB3GAP2, CRLF3, WNK3, ZNF891, MARS1, RP11-53I6.1, FNBP1L, RP11-849F2.7,
TBC1D24, AP006285.1, CTDSPL2, SGK3, ANKRD12, AC093166.1, ZNF195, RP11-522B15.6, SFPQ, ZNF835, CDKL3, POU2F1, RP11-793K1.1, ANKRD20A2P, CCDC91, PCYT1B, DACH1, ZBTB41, ATP5MGL, DNMT3A, YLPM1, CNBD1, TAF1L, ZNF790, CECR2,
GNAT2, ARL17B, SLCO5A1, OGA, KDM3B, ARMCX4, SFSWAP, NHLH1, NIFKP8, MATCAP2, GPATCH8, SYT13, TBPL1, AC005779.2, WDR36, ELOVL6, SPINK9, RNF150, INSM1, LUC7L3, DOP1A, KDM1A, AFF3, PNN, CEP128,
CTCF, GPC2, IGDCC3, FGD4, PHF6, FCRL4, ZNF222, AC005077.8, CTD-2311A18.1, ERV3-1, CDON, CCNJL, AC016700.4, RTF1, RWDD4P1, BRWD1, FAM78B, RP11-57K17.1, ZKSCAN2, ATAD2B, RP11-501C14.9, LRTOMT, RPL7P55, ZFC3H1, HERC2,
SERBP1P3, ZNF587B, C17orf75, GPHRA, ZNF320, STIM2, EXOG, TBX19, ZNF611, RP11-530N7.2, SERF1A, BPTF, PTPN20CP, ZNF621, SERF1B, FBXO42, RP11-810O3.2, CCNJ, LRCH2, DOK6, CAMKV, PCDHB1, HSF2, MLLT10, CHRNA5,
PTK2, FAM221A, CLK2P1, ZNF445, RP11-560I19.2, SETD2, PRR14L, FBXL18, NOL9, ZNF462, ZNF431, NBPF6, DHX35, VN1R12P, DCAF16, ZBTB5, GATAD1, MGA, ZNF8, JARID2, CH17-262O2.1, SMARCC1, CDK19, CDKN1C, RP11-478B9.2,
RP4-718P11.1, RP11-486A14.1, BTF3P6, FTOP1, NHLH2, SOX11, PNISR, ZNF605, NVL, EML1, CRACD, NCOA6, LINC02210, TNRC6A, MSL1, GPATCH2, ZNF7, RP4-816N1.8, PRDM12, MED28P3, ARID3B, LONRF1, AK9, RPL7P7, ERVFRD-1,
NKAPP1, NHSL1, ZBTB18, ETAA1, ADNP, ZNF33A, LHX5, PIN1P1, NDUFAF4P4, KBTBD7, EIF3LP1, ARMCX5, TCP10L, PBX4, RPS4XP8, RP11-51L5.7, SEPTIN7P1, CELSR3, RP1-274L7.4, ARID1A, USP49, ZFP37, PRDM15, PTPN4, CTD-2522E6.4,
INO80D, IL7, AURKC, TPR, UBTFL11, SNRPB2, PATZ1, TOX3, WBP2NL, RP11-454F8.2, PRRC2C, BAZ2B, AASS, TTC3, SLC6A15, AC080125.1, AC016577.1, XPO6P1, TIA1, MAGI3, SPINK13, ZNF226, DHX36, LYSMD1, MARCHF6,
ZNF708, CNTN2, ROBO2, TSHZ2, ACVR2B, LRRC73, CHAMP1, PELI2, RPL7AP57, HMGB3P22, SOX4, RPSAP41, ARID4B, RP11-507M3.1, CELF6, RP11-216N21.1, STAG3, EFS, UBR1, STRBP, AP006285.2, TRIM60P18, AC093698.1, WDR7, CHD1,
ZNF527, SON, RP11-138C24.2, RP11-236P24.1, SLC25A5P1, CLCN5, YWHAQP6, FARP1, CNOT6, KDM5A, SLC30A7, ZNF528, RP11-687F6.4, DOCK7, NKAIN1, EIF4A2P4, CTD-2542C24.14, DDX3X, RCOR2, PTBP2, NPIPB15, PCDHB4, KDM5B, E2F5, CBY3,
TAF8, AC002429.5, RBBP6, GAREM1, CELF5, KLHL35, DRAXIN, USP31, MTMR9, INPP5B, USP24, SALL2, SSPOP, CELF1, SHPRH, LHX1, SMAD9, PGAP1, ARK2C, CHD7, NKAIN3, UTP14C, CCDC88A, RPS4XP14
